# purine-containing compound salvage

Organism: Pseudomonas aeruginosa PAO1
Source: Gene Ontology annotations
Aspect: biological process
Evidence codes: IEA electronic annotation

Any process that generates a purine-containing compound, any nucleobase, nucleoside, nucleotide or nucleic acid that contains a purine base, from derivatives of them without de novo synthesis.

Genes annotated directly (1):
- PA5298 (xanthine phosphoribosyltransferase): involved in, IEA

Further genes annotated to more specific terms (9):
adk amn apt nadD PA0148 PA3004 PA4645 pncB1 pncB2

Identifier: GO:0043101
Parent terms: is a metabolic compound salvage; is a purine-containing compound biosynthetic process
Child terms with annotated genes: purine ribonucleoside salvage (1); purine nucleotide salvage (8); purine nucleobase salvage (3)
